# nephronophthisis 12

Organism: Homo sapiens
Source: Alliance of Genome Resources disease annotations
Evidence codes: IAGP association of genotype and phenotype

A nephronophthisis that has material basis in homozygous or compound heterozygous mutation in the TTC21B gene on chromosome 2q24.

Associated genes (1):
- TTC21B (tetratricopeptide repeat domain 21B): implicated, IAGP

Identifier: DOID:0111119
Synonyms: NPHP12
Parent terms: is a Joubert syndrome; is a nephronophthisis
